Kinase: MAP3K11 (mitogen-activated protein kinase kinase kinase 11)
Species: Homo sapiens
Database: KEA3, ARCHS4.coexp library
Content: genes co-expressed with the kinase across public RNA-seq samples

Co-expressed genes (300):
PTPN6, CD37, TYK2, APH1A, PILRA, PREX1, DNM2, THEMIS2, YPEL3, RARA, CSF3R, MVP, NCF1C, SIPA1, FAM157A, USF2, PNPLA6, LRRC25, PLEKHO2, STK40, DCAF15, EHD1, TNFRSF10C, ZMIZ2, SIRPA,
ATG2A, UNC13D, SIGLEC5, FGR, SLC12A9, CYBA, HDAC10, FAM78A, ADGRG3, RIN3, HLA-E, GNB2, SECTM1, CORO1B, PRKD2, CAPN15, TOR4A, LAPTM5, FCGRT, CHPF2, TFEB, CENPB, EFHD2, MYO1F, MYO9B,
SHKBP1, CSK, ZNF865, SPI1, KLF16, SUN2, LMF2, ARFGAP1, GRK2, IL6R, FBRSL1, RASGRP4, GPSM3, SEPTIN9, NCF2, ITPK1, RPS6KA1, SCAF1, OGFR, EHBP1L1, FMNL1, FAM53B, RAPGEF1, TSC22D4, RAB1B,
ARHGEF1, MMP25, IL4R, ESRRA, PPP1R9B, FRAT2, C5AR1, ERF, PACS1, RHOG, HLA-C, PKN1, ITGB2, DOK3, ITGAX, WDTC1, PFKL, ABHD17A, PARVG, OSCAR, ARHGAP27, KCNAB2, TNRC18, ATP6V0C, DGKZ,
STXBP2, RAVER1, PLXND1, CFP, MGAT1, MED25, PITPNM1, PPP1R18, ADGRE5, CXCR2, MAP2K2, RAB43, STK11, ARAP3, MLLT6, NCF4, BCL3, ALOX5, PRKCD, PTAFR, RAC2, RGS14, FUT7, TRIM25, SDF4,
HCK, FGD3, PSD4, ARHGAP4, SLC45A4, RXRA, TLN1, IFITM2, MICAL1, MARK2, REXO1, LENG8, FLOT2, NBEAL2, ANAPC2, COTL1, MGRN1, APOBR, ABCA7, ZYX, LSP1, INPPL1, INTS1, DYSF, ZNF787,
NCF1B, HCLS1, GRN, PHC2, SLC16A3, ATXN7L3, CLASRP, NFAM1, LASP1, TMEM259, MOB3A, P2RY13, RNF44, KLF2, GAK, PCNX3, SMAP2, GSDMD, RAB5C, MINK1, ARHGEF2, EML3, PLCB2, FBRS, FFAR2,
ARRB2, MAN2B1, CANT1, SH3BP1, RPS6KA4, ZNF467, LIMD2, HLA-A, NOP53, SBF1, INO80E, ARHGAP45, MAP3K3, IL17RA, HDAC7, PRKCSH, CXCR1, PPP6R1, RGS19, SIRPB1, MED15, XPO6, SNRNP70, PPM1F, SLC2A4RG,
TNFRSF1B, ZNF316, ICAM3, NUCB1, AKNA, SBNO2, U2AF2, FPR1, LILRA2, AKT1, LGALS9, ZSWIM8, CEACAM3, ARHGAP30, CLCN7, LILRB3, CSF2RB, ANXA11, ARHGAP9, PXN, TAOK2, STAT6, TFE3, SIGLEC14, MBOAT7,
PIK3CD, WDR81, CTDSP1, GRK6, ARHGEF18, ABTB1, ZBTB7B, MSRB1, CYTH4, LRP10, LRCH4, ARAP1, FRAT1, TGFB1, TMC6, HK3, SH3BP5L, PARP10, TNK2, HLA-B, RAB35, ADAM8, IMPDH1, NADK, GRINA,
RNF166, SAP25, LFNG, ABCD1, CORO1A, MOGS, AP5Z1, ANKRD13D, TNFRSF1A, CCDC88B, TNFRSF14, SIRPB2, SH3BP2, SLC38A10, KMT2B, CEBPB, TEPSIN, VASP, FPR2, PGAP6, ENGASE, MGAT4B, ELF4, GNAI2, UPF1,
FURIN, DHX34, ZDHHC18, PHOSPHO1, TYMP, GMIP, AP5B1, MBD6, LILRB2, SLC4A2, LILRA6, TYROBP, UNC93B1, ATG16L2, GLT1D1, CSNK1G2, STK10, NCF1, TCIRG1, R3HDM4, PRR12, PBX2, WAS, ADGRE3, PPP1R12C
